Organism: Homo sapiens
Source: Harmonizome dataset HMDB Metabolites of Enzymes
Set type: metabolite
Association: protein-metabolite associations by manual literature curation
Measurement: association by literature curation

Genes (34):
APOA1, APOA4, APOA5, APOB, APOC3, APOE, CD36, CEL, CES1, CETP, CPT1A, CPT1B, CPT2, DGAT1, DGAT2, LIPA, LIPC, LIPE, LIPF, LIPG, LPL, MGLL, MOGAT1, MOGAT2, MOGAT3,
MTTP, P4HB, PLB1, PNLIP, PNLIPRP1, PNLIPRP2, PNPLA3, PNPLA4, SLC27A1

Gene list: TG(24:1(15Z)/18:0/18:4(6Z,9Z,12Z,15Z))
Link: http://www.hmdb.ca/metabolites/HMDB51975
